Organism: Homo sapiens
Source: Alliance of Genome Resources disease annotations
Evidence codes: IAGP association of genotype and phenotype; IEP expression pattern

Associated genes (2):
- ACE (angiotensin I converting enzyme): implicated, IAGP PMID:16741935
- IFNL1 (interferon lambda 1): marker, IEP PMID:30077763

Further genes annotated to more specific terms (1):
- TYROBP (transmembrane immune signaling adaptor TYROBP)

Disease: subacute sclerosing panencephalitis
A viral encephalitis that has material basis in persistent central nervous system infection of the wild-type measles virus (Morbillivirus hominis) characterized by onset of personality or behavioral changes and intellectual deterioriation years after initial infection, followed by progressive decline in motor function, akinetic mutism or coma, and death. Higher incidence or shorter latency periods may be observed in those initially infected under the age of 2 or in cases of intrafamilial transmission.
Identifier: DOID:8970
Synonyms: Dawson's encephalitis; Dawson's inclusion body encephalitis; inclusion body encephalitis, measles; SSPE; subacute sclerosing leukoencephalitis; subacute sclerosing leukoencephalopathy
Parent terms: is a viral encephalitis; is a measles; is a Slow Virus Diseases
Child terms with annotated genes: Nasu-Hakola disease (1)
